Ph-sensitive chloride channel subunits (PH-CL)
Drosophila melanogaster, FlyBase gene groups

Identifier: FBgg0000561
Parent terms: subgroup of Ligand-gated chloride channel subunits (LGCC)

Members (5):
pHCl-1 CG6927 SecCl pHCl-2 alka
